GO term: ribosomal small subunit assembly
Species: Candidozyma auris
Database: Gene Ontology annotations
Description: The aggregation, arrangement and bonding together of constituent RNAs and proteins to form the small ribosomal subunit.
Identifier: GO:0000028
Parent terms: is a protein-RNA complex assembly; part of ribosome assembly; part of ribosomal small subunit biogenesis
Aspect: biological process
Evidence codes: IEA electronic annotation

Genes annotated directly (1):
- B9J08_003288: acts upstream of or within, IEA
